# CDK16 (cyclin dependent kinase 16)

Organism: Homo sapiens
Source: KEA3, PhosphoSitePlus 2021 library
Content: substrates from PhosphoSitePlus

Substrates (4):
CCNY, PRC1, CDKN1B, PRKAR1A
